# NACC1-18358816-MESC-mouse

Organism: Mus musculus (genes given as human orthologs)
Source: Harmonizome dataset ChEA Transcription Factor Binding Site Profiles
Set type: transcription factor binding site profile
Association: gene-transcription factor binding site profile associations from low-throughput or high-throughput transcription factor functional studies
Measurement: association by data aggregation

Genes (713):
NRTN, CALCOCO2, DPM2, DST, JUP, ABCG2, CBX1, SOS1, PLK3, PTPRB, REST, HES1, NABP1, PROS1, RBMS2, CATSPERG, HSD17B11, GSTA4, HCK, KDM2B, HRK, RPL7A, TRIM2, EDN1, SPINT2,
SPRED2, IGSF8, NDUFA5, CPSF4L, ANK3, PIKFYVE, IGFBP2, RBPMS, AGTRAP, TBX20, DMAC2, STEAP3, DIXDC1, RAP2B, CNTN2, MRAS, TDH, SIGIRR, TXLNG, SNX32, CYB5A, ZNF704, ADIPOR2, LAMC2, RRP15,
CTNNA3, DENND2C, DOP1B, LDHB, OGT, CSRNP3, AMBRA1, LPAR6, GDF3, NR0B1, HS3ST3B1, RMND5B, C11orf58, TRIL, CCR6, CEND1, ADAMTS1, RERG, CCDC85A, CRIPTO, CTBP2, COL18A1, CFC1, PAICS, SHISA2,
RIPK3, PRDX2, C9orf152, PHACTR1, ZFP3, MED21, GJB5, C8orf74, RFC5, VEGFC, CD38, SMYD2, APOBEC3B, MINK1, HLTF, MB, SURF6, IGBP1, SASS6, MYBL2, GBX2, TMEM70, SLC2A3, KRIT1, SPESP1,
IFITM1, GUCA2A, DUS3L, U2SURP, S1PR2, ST7, PDK1, NIT2, DIDO1, FAM3D, PLD4, GID8, CCT4, PIP4P2, ZNF616, PRMT8, UBL3, IL6ST, ENPP3, NRSN1, SP7, TBXT, UBAP2L, CCDC38, GPR18,
KDM1A, UBA3, TM7SF3, B4GALT6, ANO9, ACSBG2, RPAP1, PPP2R5C, SPRY4, GRIA3, ANKIB1, DPPA3, MSLN, EXOC3L1, MAX, SALL3, SOX2, ZBTB38, MYCN, CCDC60, GJB4, ZFP42, RDM1, SHCBP1L, SHKBP1,
KLF9, GNA13, BMF, ISLR2, SPATS1, CDC7, SNURF, ZSCAN10, NUDT3, SLCO5A1, DCUN1D3, CBR3, AEBP2, JARID2, SPP1, NSF, SYNJ2, LEFTY2, SLIT2, BCAT2, PML, TRIM7, RPL7L1, MGAT3, COX20,
PTMA, RAB2B, ETV4, PPP1R14A, EVX1, ZNF428, AAAS, SIRPA, IL17RD, RAX, ANP32A, PLEKHG5, DKK1, MLLT11, CSAD, MAP10, SYNCRIP, PLSCR1, DPP4, PDPN, LY75, TCEA3, ZNF189, FGD4, CALU,
ITPK1, BMERB1, RTCB, CDH3, FGFBP1, TRIM35, NRBF2, MEST, RBM26, PCBD2, UFM1, GRSF1, RHOF, TRIM25, OAZ2, TM7SF2, RHBDD2, SPPL3, MB21D2, DGKE, SETDB1, H2AC11, ST6GALNAC4, APOA2, ODC1,
ZFP36L1, GPC4, PTGES, TJP2, IFITM2, SEMA6A, ARIH2, NPTX2, SLC46A3, NDUFV2, RPP14, ST6GALNAC2, ADAM23, PLA2G2F, ENAH, RPS21, PRCC, CACYBP, SCRN1, TAF12, TTL, PHOX2B, HHIP, SIL1, ARF4,
SLC5A11, RAB3D, NUDT4, C20orf96, RTP4, OTX2, RTL6, FUBP3, PKM, LIFR, SCAMP4, CORO7, TBXAS1, GPA33, HUNK, HESX1, CDC42SE1, TRIM5, ANKRD10, F2RL1, DNMT3A, ST8SIA1, SP3, SLC39A4, DOCK1,
ERICH4, RARG, TEAD1, SEC14L1, PHC1, F13B, SULF2, TMEM107, KCNH3, SRXN1, PSIP1, BTG2, MSH6, TNFSF12-TNFSF13, H2AX, NCOA2, GRHL3, BMP4, SLC25A36, PKN2, FAM110C, AJUBA, TMEM40, DCTN6, AOX1,
CNOT8, ARL15, TNFRSF19, SHOC2, IFFO2, PIP5KL1, CDK6, TMEM270, RLIM, WHR1, PEX16, SOX4, DUSP12, GPR139, PTGFRN, ARHGAP12, ADCY3, CD320, RNASEH2A, CNMD, PHYHIPL, HIC2, SLC35F5, CITED2, TAAR3P,
CWF19L2, MSC, TEX36, FSTL1, NUDT16L1, PSEN2, LYSMD3, TUBB3, USP44, TFDP1, TEX46, GPS1, PHYH, FGF1, LRPAP1, CORO6, TGIF1, TTLL6, SLC30A1, FOXH1, RBM48, FUT9, CEP55, VSTM5, TRIP12,
KLF16, GABARAPL2, ZNF585A, BCL2A1, MIB2, ATG14, ACBD4, OGFR, VANGL1, NQO1, C16orf54, STMN2, SLC12A7, SPINDOC, MAP7, LRCH4, USP5, ADIPOR1, AFAP1, APOC1, MYT1L, BPIFB2, CDCA3, SOX13, ACSS1,
WSB2, IGF2BP3, SLC44A1, PEX1, ATP9A, TPM4, H3C11, AMOTL2, TBX3, RNASE4, ANO10, E2F4, ZC3HAV1, TMEM131, ZBTB40, IFITM3, REEP3, RTL8B, KAT7, RALGPS2, WDR12, TNFSF12, DNAJA3, ADCY4, GTF2I,
LRRC2, SFRP1, SSBP3, THNSL2, FOXD3, WRAP53, BASP1, ENPP2, SLC5A6, HS6ST1, TMOD3, HS6ST2, C19orf47, KCNRG, PFN2, LEFTY1, GPN1, COIL, C17orf67, SEPHS1, NR3C1, TMT1A, USF1, B3GNT7, CAD,
PLIN3, MRPL23, NUFIP2, PDE4A, ZNF148, MZF1, TMEM209, GSTP1, MBP, STC2, PDPK1, KDM5B, MRPL28, APOBEC1, CXXC4, SPIN4, RAI14, RUSC2, ZNF205, ASXL1, PTCH1, DENND1B, TP53BP1, LRRN2, WNT1,
PCNX3, TBC1D13, INAVA, NR4A1, DUSP6, H4C4, TMEM253, CASQ2, SAMM50, LARGE2, DHRS3, PGAP6, TOMM40L, ANKMY2, GSTM1, PANK1, IFITM5, RPS19, PITPNB, NPY1R, GLB1, LHB, CHD9, SMS, ADAR,
ZIC5, CAMK2N1, PSAT1, TEX264, SLC20A1, GOLM1, GJB3, TMEM231, TXLNB, ABCD3, NEK8, TPD52, KCNC2, ZBTB44, ZMYND8, GCM1, MTSS1, KLF2, PIPOX, CBX7, IDH1, CCL5, NFATC4, MOB4, TRIM34,
MAPKAPK3, PUM3, GTF3C3, AGPAT5, DPYSL4, ROR1, ZNF316, FBXO39, EMB, TCEA1, SP1, RASGEF1B, NANOS3, SACM1L, LTAP1, UBB, USP48, PPP1R16A, NFKBIA, PORCN, SNRPN, ZIC3, DNAJC27, USP1, STX11,
ZIC2, MACROH2A2, SAA4, MSH4, ARL6IP5, KYAT3, SLC6A7, PRMT3, NOS1, GPR152, SERTAD2, STK16, DNAH14, IRF2BPL, CMKLR2, FAM174A, TMEFF1, MTARC2, SUN5, SRRM1, MATCAP1, ASB15, ARL13B, CEP70, BCAR1,
GCNT2, AKAP19, ZNF790, UTP11, TRIB3, NXPH3, CD37, MRPL50, DYRK3, RCOR2, MREG, SORBS1, PMPCB, MAP3K11, SLCO4C1, SALL4, ANKLE2, RIF1, H2AC6, ACTN4, STOML1, ELOC, RASSF3, FUNDC1, ABRAXAS1,
FBXO6, CTDSP1, DNAJC5, CDKN1A, KCTD11, SPIC, ZBED4, PHF19, EDNRB, FBXO36, CEPT1, TBL1XR1, TUBB2B, NANOG, GLUL, ACOT1, SLC37A2, NSMAF, TCAM1P, TFCP2L1, TLCD1, CCT8, PLEKHF1, ZFP57, URM1,
INTS3, NODAL, NSG2, ENC1, EPAS1, RBBP5, RPS15A, XRN2, CLDN4, BUB1B, PHOSPHO2, SEPSECS, SFTPD, ARSA, POU5F1, DNAJC21, NOLC1, PTGS1, TMEM263, EPHA4, FAM91A1, SLC44A2, ERCC4, CHMP7, PDGFC,
UNK, SALL1, SPRED1, REN, SSMEM1, SDR9C7, SEMA6C, EPHX2, SLC39A3, CXCR4, KIT, PLPP1, ID3, TLE3, H3-3B, SFXN1, BEND6, CCN2, CIC, KAT2B, FSCN1, NT5DC1, PLEKHF2, HNRNPH1, TBC1D9,
APOO, HROB, MOBP, SLC37A1, YWHAG, TOX4, CISH, DRAM2, LRRC40, SNX10, CYP2S1, TRIM8, PLLP, LOC102723903, CCDC159, AMT, GASK1B, CREB3, EID3, KCNS2, GAD2, PPP1R15B, EPHA10, CERKL, AVPI1,
DLL3, CCDC141, FGF4, DZIP1, MGARP, ADH5, SLC6A8, SLC25A25, STYXL2, HSPA9, MANEAL, COBL, NID2, OXNAD1, SUSD4, MTF2, ADGRA2, MGAT4C, SLC6A15, RGS20, IFNGR2, BZW2, DHX8, CAPNS1, UPP1,
STMN1, LMTK3, CARF, FBXO15, SLC25A5, MLLT6, MYO5A, AKAP12, SLC25A20, ATP1B1, NOCT, SPRY2, DLL1

Study: PMID:18358816
